GO0032279 asymmetric synapse
Homo sapiens, miEAA, miRWalk GO mature

microRNAs (9):
hsa-miR-766-3p, hsa-miR-107, hsa-miR-296-3p, hsa-miR-335-5p, hsa-miR-34a-5p, hsa-miR-20a-5p, hsa-miR-484, hsa-miR-181b-5p, hsa-miR-26b-5p
